protein polyubiquitination
Bos taurus, Gene Ontology annotations

Addition of multiple ubiquitin groups to a protein, forming a ubiquitin chain.

Identifier: GO:0000209
Synonyms: protein polyubiquitinylation; protein polyubiquitylation
Parent terms: is a protein ubiquitination
Child terms with annotated genes: protein K29-linked ubiquitination (8); protein K27-linked ubiquitination (11); protein K63-linked ubiquitination (39); protein K48-linked ubiquitination (68); protein K11-linked ubiquitination (30); protein K6-linked ubiquitination (13); protein linear polyubiquitination (3); protein branched polyubiquitination (16); protein K33-linked ubiquitination (2)
Aspect: biological process
Evidence codes: IBA biological aspect of ancestor; IEA electronic annotation; ISS sequence or structural similarity

Genes annotated directly (7):
- DCAF15 (DDB1 and CUL4 associated factor 15): involved in, ISS; IEA
- ERCC8 (ERCC excision repair 8, CSA ubiquitin ligase complex subunit): involved in, ISS; IBA
- FBXO4 (F-box protein 4): involved in, ISS; IBA
- RNF220 (ring finger protein 220): involved in, IEA; ISS
- TRIP12 (thyroid hormone receptor interactor 12): involved in, ISS; IBA
- UBE3B (ubiquitin protein ligase E3B): involved in, IEA; IBA
- UBE3C (ubiquitin protein ligase E3C): involved in, IEA; IBA

Genes annotated directly: involved in, IBA (25):
- UBE2G2 (ubiquitin conjugating enzyme E2 G2)
- UBE2S (ubiquitin conjugating enzyme E2 S)
- UBR5 (ubiquitin protein ligase E3 component n-recognin 5)
- UBE3D (ubiquitin protein ligase E3D)
- WSB2 (WD repeat and SOCS box containing 2)
- UBE2L6 (ubiquitin conjugating enzyme E2 L6)
- HECTD1 (HECT domain E3 ubiquitin protein ligase 1)
- TRIM2 (tripartite motif containing 2)
- UBE2R2 (ubiquitin conjugating enzyme E2 R2)
- UBE2W (ubiquitin conjugating enzyme E2 W)
- UBE2J2 (ubiquitin conjugating enzyme E2 J2)
- UBE2QL1 (ubiquitin conjugating enzyme E2 QL1)
- FBXO28 (F-box protein 28)
- WSB1 (WD repeat and SOCS box containing 1)
- UBE2H (ubiquitin conjugating enzyme E2 H)
- UBE2J1 (ubiquitin conjugating enzyme E2 J1)
- RNF114 (ring finger protein 114)
- UBE2B (ubiquitin conjugating enzyme E2 B)
- STUB1 (STIP1 homology and U-box containing protein 1)
- UBE2K (ubiquitin conjugating enzyme E2 K)
- UBE2C (ubiquitin conjugating enzyme E2 C)
- TRIM71 (tripartite motif containing 71)
- UBE2U (ubiquitin conjugating enzyme E2 U)
- UBE2T (ubiquitin conjugating enzyme E2 T)
- MARCHF8 (membrane associated ring-CH-type finger 8)

Genes annotated directly: involved in, IEA (50):
AMBRA1, AMFR, ARIH2, BTRC, CUL3, CUL4B, DDB2, DTL, DZIP3, FBXL17, FBXL7, FBXW11, HECTD2, HLTF, LOC132345506, LRSAM1, MKRN1, MKRN2, MKRN3, MUL1, NQO1, PELI1, PELI2, PELI3, PEX12,
RBCK1, RC3H2, RNF115, RNF123, RNF125, RNF126, RNF135, RNF152, RNF167, RNF180, RNF31, RNF41, SPOP, TMEM129, TNKS2, TOPORS, TRAF3IP2, TRAF6, TRIM32, TRIM6, UBE2D2, UBE3A, UBE4B, WDR77, ZSWIM2

Genes annotated directly: involved in, IBA; IEA (5):
- RC3H1 (ring finger and CCCH-type domains 1)
- NHLRC1 (NHL repeat containing E3 ubiquitin protein ligase 1)
- SHPRH (SNF2 histone linker PHD RING helicase)
- KLHL42 (kelch like family member 42)
- MARCHF5 (membrane associated ring-CH-type finger 5)

Genes annotated directly: involved in, ISS (6):
- DDA1 (DET1 and DDB1 associated 1)
- RNF183 (ring finger protein 183)
- RNF20 (ring finger protein 20)
- SOD1 (superoxide dismutase 1)
- TRIM21 (tripartite motif containing 21)
- UBE2L3 (ubiquitin conjugating enzyme E2 L3)

Further genes annotated to more specific terms (83):
- AKTIP (AKT interacting protein)
- ANAPC1 (anaphase promoting complex subunit 1)
- ANAPC10 (anaphase promoting complex subunit 10)
- ANAPC11 (anaphase promoting complex subunit 11)
- ANAPC13 (anaphase promoting complex subunit 13)
- ANAPC15 (anaphase promoting complex subunit 15)
- ANAPC16 (anaphase promoting complex subunit 16)
- ANAPC2 (anaphase promoting complex subunit 2)
- ANAPC4 (anaphase promoting complex subunit 4)
- ANAPC5 (anaphase promoting complex subunit 5)
- ANAPC7 (anaphase promoting complex subunit 7)
- AREL1 (apoptosis resistant E3 ubiquitin protein ligase 1)
- ASB11 (ankyrin repeat and SOCS box containing 11)
- BARD1 (BRCA1 associated RING domain 1)
- BRCA1 (BRCA1 DNA repair associated)
- CBLB (Cbl proto-oncogene B)
- CDC16 (cell division cycle 16)
- CDC23 (cell division cycle 23)
- CDC26 (cell division cycle 26)
- CDC27 (cell division cycle 27)
- CUL1 (cullin 1)
- DTX3L (deltex E3 ubiquitin ligase 3L)
- DTX4 (deltex E3 ubiquitin ligase 4)
- FBXO38 (F-box protein 38)
- FBXO45 (F-box protein 45)
- FBXO9 (F-box protein 9)
- FBXW7 (F-box and WD repeat domain containing 7)
- HACE1 (HECT domain and ankyrin repeat containing E3 ubiquitin protein ligase 1)
- ITCH (itchy E3 ubiquitin protein ligase)
- KBTBD6 (kelch repeat and BTB domain containing 6)
- KCMF1 (potassium channel modulatory factor 1)
- KLHL20 (kelch like family member 20)
- KLHL3 (kelch like family member 3)
- LOC112446327 (cullin-1-like)
- MARCHF6 (membrane associated ring-CH-type finger 6)
- MID2 (midline 2)
- NEDD4L (NEDD4 like E3 ubiquitin protein ligase)
- PRPF19 (pre-mRNA processing factor 19)
- RBX1 (ring-box 1)
- RNF14 (ring finger protein 14)
- RNF144A (ring finger protein 144A)
- RNF146 (ring finger protein 146)
- RNF146A
- RNF168 (ring finger protein 168)
- RNF186 (ring finger protein 186)
- RNF25 (ring finger protein 25)
- RNF26 (ring finger protein 26)
- RNF34 (ring finger protein 34)
- RNF39 (ring finger protein 39)
- RNF6 (ring finger protein 6)
- RNF7 (ring finger protein 7)
- RNF8 (ring finger protein 8)
- SHARPIN (SHANK associated RH domain interactor)
- SKP2 (S-phase kinase associated protein 2)
- SPSB3 (splA/ryanodine receptor domain and SOCS box containing 3)
- SYVN1 (synoviolin 1)
- TNFAIP3 (TNF alpha induced protein 3)
- TRAF2 (TNF receptor associated factor 2)
- TRIM10 (tripartite motif containing 10)
- TRIM26 (tripartite motif containing 26)
- TRIM3 (tripartite motif containing 3)
- TRIM55 (tripartite motif containing 55)
- TRIM56 (tripartite motif containing 56)
- TRIM62 (tripartite motif containing 62)
- TRIM65 (tripartite motif containing 65)
- TRIM69 (tripartite motif containing 69)
- TRIM8 (tripartite motif containing 8)
- UBE2A (ubiquitin conjugating enzyme E2 A)
- UBE2D1 (ubiquitin conjugating enzyme E2 D1)
- UBE2D3 (ubiquitin conjugating enzyme E2 D3)
- UBE2D4 (ubiquitin conjugating enzyme E2 D4)
- UBE2E1 (ubiquitin conjugating enzyme E2 E1)
- UBE2E3 (ubiquitin conjugating enzyme E2 E3)
- UBE2N (ubiquitin conjugating enzyme E2 N)
- UBE2O (ubiquitin conjugating enzyme E2 O)
- UBE2Q2 (ubiquitin conjugating enzyme E2 Q2)
- UBE2V1 (ubiquitin conjugating enzyme E2 V1)
- UBE2V2 (ubiquitin conjugating enzyme E2 V2)
- UBR4 (ubiquitin protein ligase E3 component n-recognin 4)
- WDR24 (WD repeat domain 24)
- WWP2 (WW domain containing E3 ubiquitin protein ligase 2)
- ZFP91 (ZFP91 zinc finger protein, atypical E3 ubiquitin ligase)
- ZNRF1 (zinc and ring finger 1)
